Organism: Homo sapiens
Source: ChEA3 tissue library, lymphatic
Content: genes co-expressed with the factor in samples of this tissue

Co-expressed genes (300):
MRPL50P2, SORBS2, RPL6P27, RP13-444K19.1, HHIP, CHCHD4P4, COX6A1P2, HMGN2P15, HOXB8, RP11-403B2.10, CLDN11, LAMP3, PSMD12P1, FTH1P15, RIPOR1, HMGN2P6, SNRPEP4, RP11-212D19.4, CDK2AP1, RP3-399J4.2, AC009065.1, ATP6V1G3, HMGA1P1, RPSAP73, GS1-184P14.2,
ADGRL4, IGF2BP2, RPS26P6, RPL13AP5, RPL36AP55, OR7E39P, BCAR1P2, RP11-101E5.7, FABP5P7, HSP90AB2P, SMURF2, PLBD2, CTD-2135J3.4, RPL37P6, SUMO1P4, TSPAN18, HSPE1P3, CKS1BP3, BMP4, ABI3BP, C8orf48, MANSC1, CCNYL1, EHD2, COX20P1,
ABBA01000934.1, TULP3, RP11-322E11.6, CTD-2269E23.2, RP11-3J10.7, RP11-174O3.1, MFAP2, RP11-760D2.7, DDAH1, RPS24P13, NAP1L1P1, RP11-1012A1.7, NR2F2, RP11-466H18.1, HOXA7, RP13-254B10.1, RPL36AP41, CACNG6, TMEM88, CLIP3, STATH, AC005740.3, SMAD1, RWDD4P2, WNK4,
SELENON, RP11-137J7.3, NR2F1, FRMD4A, AC104843.3, RP11-889L3.4, ANKRD26P1, TBX1, GLCE, FGF14, TUBB2BP1, RAB5C, MCFD2, FBXL7, MFRP, POLR3G, RP11-386G11.11, LL0XNC01-221F2.2, EDN1, SNCB, RPL36AP15, AC108463.2, GARIN2, SNAPC1, ITGA6,
ANXA5, PHLDA1, ANKRD2, RP1-317E23.6, HERC2P7, HOXA9, PRRG1, ROBO4, RHOQP3, AC113404.1, RHOT1P3, E2F6P2, EIF3FP1, RP11-805F19.4, RP11-395L14.13, ANP32AP1, UBE2V1, DNAJB4, ASAP1, CAVIN2, RCN1, YWHAE, SNRPFP1, RP11-510M2.7, FOXC2,
HOXA2, GPR4, SPAAR, UBE2SP1, INKA2, CDH5, CAV2, MT-ND6, GNAI2, OTOF, BCAR1, GNB4, STEAP1B, AL135791.1, MARCKS, CD99, CALU, RP11-752P2.2, ERG, LOX, RP11-386I14.2, VEPH1, HOXB7, CLEC1A, PTX3,
RP4-576H24.4, NACAD, CAV1, KHSRPP1, SLC30A3, RHOJ, HOXD1, HNRNPA3P10, RP11-334A14.2, PURG, ZC3H7B, TCF7L2, HMGB1P4, AL050303.11, HMGB3P6, PCNPP3, AWAT2, RP11-216L13.17, GSTT2, TSLIG3A, TPM4, SETP12, ADAM9, PEA15, DMTN,
NHSL2, GABBR2, NYAP1, CYTL1, SIRPA, TTYH3, FAM27E2, GKN2, PRSS23, ASAP2, CKAP4, ARHGAP42P3, TMEM233, CTD-2515C13.1, TSPY5P, CYB5R3, AC091654.7, MYCT1, RP11-548K12.10, MTUS1, NOMO1, RPS24P6, SLC2A7, FDX1P1, CEACAM1,
RPL12P25, CIMAP1D, RP11-598P20.5, RPL23AP96, PCDHGB7, RP11-58A17.2, ARSJ, VKORC1L1, HSP90B3P, DPY19L2P4, RAB7A, NRARP, RPL12P39, FLRT2, AP3S1, BCAR1P1, EPAS1, CTD-2666L21.3, RPL36AP39, PIERCE2, ARRB1, SPOCK1, STK32B, RP11-566K11.2, AC023283.1,
FLI1, SPESP1, PCDHGA11, WASF1, RPS26P15, APP, CLDN24, TNFAIP1, RANP1, SEPTIN2, ANKRD1, ABCA3, C1GALT1P2, NGF, SERTM1, RAI14, SPNS2, TCF15, HOXB4, RP5-961K14.1, RHOQP2, HMGA2, ENKUR, ANXA2P1, SRGAP2B,
UBE2Q2, FAR2P2, VN1R110P, PRCP, NHSL1, RALA, FAM171A1, NID1, NLGN4Y, WWTR1, RAC1, RP11-564C24.1, IQCJ-SCHIP1, LRRC71, FABP5P12, HMGN1P18, RP11-382N13.3, FABP5P10, NRG3, HMGB1P18, CRIM1, RP1-273G13.1, SHISA4, RP11-275A14.1, AF228730.13,
EFEMP1, CD9, CD34, ANXA2P3, ABC12-47964100C23.1, GIPC3, FAM86DP, KDELR1, MSANTD3, RP11-51F16.8, FBLIM1, ZNF705G, KIF1C, EPN2, NOMO3, RP1-273G13.2, UBE2Q1, HMGN2P10, AC111155.1, RPL36AP43, CPNE2, KDM4E, HOXA1, RPS26P2, TPT1P8

Transcription factor: HOXA4 (homeobox A4)
